# FLI1 21867929 ChIP-Seq TH2 Mouse

Organism: Mus musculus
Source: Enrichr library ChEA 2022
Set type: target genes near binding peaks of a transcription factor in ChIP experiments
Resource: https://maayanlab.cloud/chea3/

Genes (1496):
Hs3st3a1, Ap3d1, Nt5dc3, Lgals9, Rph3al, Rpf2, Grik2, Dusp6, Gpr75, Map2k3, Cdk19, Nbas, Rps27a, Tsc22d1, Glipr1l2, Slc2a13, Adamts6, Cntrob, Nkain2, Agpat3, Hectd1, Caps2, Cry1, Brms1l, Col13a1,
Taar1, Polrmt, Pmp22, Fabp6, Rfx6, Ntrk2, Slc24a4, Akap1, Fbxo30, Nav3, Slc35d3, Eml5, Ncln, Nf1, Hnf1b, Arrdc3, Tlk2, Trmt5, Tjp3, Agr3, Prpsap2, Taar6, Dnajb12, Stx11, Rhbdd3,
Tbc1d30, Bsg, Zfpm2, Fyn, Mex3d, Mast4, Ngly1, Pum2, Hmbox1, Prdm4, Mipol1, Wdr70, Amph, Fancl, Krtap12-1, Rhobtb1, Zc3h12d, Plekhj1, Rpap3, Vash1, Timp3, Etv4, Gphb5, Htr1f, Zzef1,
Rapgef6, Slain1, Utp18, Socs2, Ppfia2, Nsg2, Nup153, Tmpo, Adarb1, Atg10, Grip1, Phyhipl, Abcb5, Pbld1, Lhx1, Arl4a, Nrsn1, Tcp11l2, Cnrip1, Kcnf1, Ric8b, Dot1l, Popdc3, Hebp2, Stat3,
Herc4, Ntsr2, Snrpf, Lrrc9, Hivep2, Asb14, Itk, Vwc2, Tmem174, Zmiz1, Gpc6, Taf1b, Mtdh, Col1a1, Pcdh20, Hmg20b, Tgfb3, Mrps24, Oprm1, Rfx4, Cdk5r1, Ccm2, Fgd6, Cpm, Fnip1,
Cdrt4, Psmg4, Evl, Nedd1, Celf5, Sap30l, Ltbp1, Tmtc2, Heca, Med23, Lpp, Nmur2, Kcnk10, Slc17a8, Ap1b1, Cartpt, Spmap2, G2e3, Igfbp3, Npepps, Odc1, Itga1, Dock2, Ogdh, Ryr2,
Adora2a, Vta1, Trim7, Csmd3, Meox2, Aire, C2cd4c, Ugp2, Scgn, Plxnc1, Hs3st5, Serinc5, Pmch, Tspan8, Foxa1, Tmc6, Asb2, Mef2c, Nin, Cadps, Scml4, Slitrk5, Sumo3, Lrrc3, Myb,
Creb3l3, Bclaf1, Atp8b3, Chrm3, Pecam1, Tube1, Hint3, Hddc2, Cdc50b, Plek, Ccl1, Bcl6, Cdca2, Aldh8a1, Slc26a11, Chst11, Sstr1, Nt5c1b, Adamts20, Xbp1, Nup43, Zmynd11, Ranbp2, Wdr25, Slc35e3,
Ftcd, Peli1, Max, Rps12, Lmo7, Nuak1, Rnf144a, Tmx1, Pawr, Aifm2, Gja1, Spag9, Lrp1, Myf6, Snx18, Anks1b, Elk3, Irak3, Ncoa1, Tcf3, Xrcc4, Pcsk1, Dhrs2, Pctp, Mrm1,
Rmnd1, Grin3b, Hey2, Ttc8, Wdr41, Rnd2, Frk, Appl2, Nmbr, Ptprn2, Hivep1, Tmem121, Gpr141, Phactr2, Ctnna3, Aldh3a2, Agxt2, Ccdc38, Klhl1, Dad1, Adat3, Greb1, Id4, Mdga2, Midn,
Rbms2, Helz, Vnn1, Slc22a4, Pcsk4, Utp20, Nol4, Fars2, Map3k1, S1pr4, Acss3, Rassf3, Tbx4, C6, Scpep1, Ldhal6b, Il12b, Nsf, Rps29, Ptch1, Thrb, Cct2, Crhr1, Gabrg2, Scyl2,
Rap2a, Dram1, Glt8d2, Ets2, Elmo1, Ube2e2, Gli3, Alk, Aipl1, Laptm4a, Cct6b, Emid1, Wnt7b, Spef2, Lilrb4a, Hdgfl1, Pex7, Il7r, Immp2l, Mgat5b, Rexo1, Mdh1, Isca2, Coro6, Rad50,
Asf1a, Ltv1, Ralgapa1, Hkdc1, Fbxo7, Med16, Sdk2, Ikzf3, Zfc3h1, Foxi1, Spock2, Hpcal1, Elp3, Onecut3, Larp4b, Rpl10l, Dhrs7, Sar1a, Tac4, Rasgef1c, Prl, Asap2, Sipa1l1, Pitrm1, Ttc19,
Axin2, Isl1, Rarb, Rnf217, Vrk2, Cabin1, Vezf1, Nova1, Ddx1, Stc2, Arsg, Btg1, Mprip, Krr1, Slc22a23, Hal, Dip2c, Rapgef5, Ascc2, Hmgcr, Olfm4, Col6a2, Med9, Prkca, Bptf,
Calml3, Rad51ap2, Pemt, Apaf1, Pnpt1, Rreb1, Ddx52, Stc1, Sqle, Ltc4s, Lin52, Gprc6a, Smurf2, E2f7, Lin28b, Osr1, Rrp1, Taar9, Htr1a, Ferd3l, Lta4h, Pcdh15, Egfr, Nodal, Osmr,
Tex2, Foxn3, Msi2, Cabp7, Tbata, Ankfn1, Tmem19, Dct, Jarid2, Arid5b, Dse, Gnaz, Ints2, Mcm3ap, Begain, Pde8b, Syne1, Cdk20, Mocs2, Med10, Uqcr10, Msrb3, Cyfip2, Kcnc2, Glipr1,
Ggt5, Eif4ebp2, Hand1, Apc2, Sox4, Tdrd3, Cpsf2, Abca13, Zpbp, Gpr137b, Man2a1, Emb, Gpr65, Wnk2, Fat2, Mdm2, Ccng1, Spata13, Ttc9, Camk2b, Samd5, Pdss2, Prox2, Irx4, Inhba,
Nxph3, Mbip, Phactr1, Traf3, Cdc27, Smoc1, Tmem200a, Atg5, Twist1, Synpr, Yeats4, Rtn4ip1, Slc16a9, Sos2, Xpo1, Qtgal, Psmc1, Tbc1d10a, Rpp40, Nxph4, Sgcd, Pomc, Mat2b, Enpp3, Bod1,
Gmpr, Kidins220, Ube2d1, Adam19, Vrk1, Pofut2, Fbxo33, Tacr2, Dnmt3l, Glp1r, Gabrp, Esr1, Ptprk, Pgam2, Dgkb, Mthfd1l, Rdh14, Glra1, Ppp2ca, Itgb1bp1, Vps53, Adamts14, Rpl38, Kcnmb1, Nampt,
Nrcam, Amdhd1, Flrt2, Myh10, Lyst, Ssh2, Prmt2, Ext1, Arhgap5, Nt5dc1, Gpr6, Glrx, Ehbp1, Klf11, Actg1, Prkd1, Cyth1, Myo18a, Setd3, Foxc1, Fam161a, Slc38a2, Ccdc59, Ube2e1, Ccdc88c,
Ghr, Tug1, Pex3, Alkbh5, Itgb2, Limk2, Vezt, Hormad2, Depdc1b, Gas2l3, Taok1, Apob, Gcnt4, Tle2, Slc1a4, Tspyl1, Eya4, Prkar2b, Clvs2, Krtap4-6, Utrn, Ahr, Syt16, Dock5, Sar1b,
Rpa1, Rrm2, Raet1e, Mapt, Hdac9, Ifngr1, Trmt11, Tshr, Shisa6, Lrrtm3, Vps41, Dact2, Bcl11b, Mif, Fgf9, Kremen1, Iqgap2, Uqcr11, Ptprb, Pex13, Klf6, Slc6a15, Il22ra2, Nup107, Nr1d2,
Ell2, Cacna1d, Gsc, Ascc3, Akap10, Nup37, Akap11, Pld6, Lats1, Fscb, Srcin1, Doc2b, Zfr2, Ppp2r5c, Dach1, Bicc1, Adam28, Utp6, Gns, Stox1, Tmem220, Ankrd48, Pkib, Mybpc1, Gpbp1,
Vstm2a, Slc35b3, Dusp22, Lrp11, Rgs6, Ranbp17, Tspyl4, Barx1, Slc35f4, Dact1, Foxf2, Pln, Derl3, Lgmn, Hsd17b6, Lrig3, Tom1l1, Usp44, Clmn, Atxn7l1, Foxq1, Sh3pxd2b, Neurog3, Usp43, Tmem132e,
Smpd2, Parp8, Tbc1d15, Slc25a3, Slc22a16, Rhob, Kdm6b, Ypel2, Nts, Homer1, Myo1d, Nlk, Hoxb1, Hcfc2, Btbd2, Apba3, Plxdc1, Cnksr3, Reep3, Cradd, Syt1, Nprl3, Wnt3, Trim37, Tra2b,
Ust, Slc5a8, Nefm, Fam114a2, Ppm1h, Atxn10, Slc29a3, Igf1, Meis1, Alx1, Heatr6, Xtbd1, Etaa1, Bcl11a, Trib2, Kif2b, Ckap4, St6gal2, Pfkl, Il13, Ifng, Col18a1, Mier3, Ankrd55, Fig4,
Ascl1, Psap, Lama2, Rtn1, Etv1, Tnip1, Lpin1, Csnk1g2, Cdkl3, Spred2, Ppil4, Glipr1l1, Adcy1, Osbpl8, Mipep, Nudt4, Catsperb, Atcay, Mrpl54, Bcr, Ccnh, Dhx40, Sim1, Sertad2, Sdr9c7,
Rufy2, Lcp2, Arl6, Gas1, Gria1, Mier2, Dyrk2, Synrg, Cacna2d3, Gpr22, Mtrr, Ppm1e, Slc1a3, Stx7, Cplx2, Npas3, Fabp7, Rps6ka5, Papola, Lrriq1, Ttll5, Cisd1, Rptor, L3mbtl3, Gstt1,
Dpf3, Dap, Heatr5a, Ros1, Wfikkn2, Aoah, Tbxa2r, Ern1, Six1, Papolg, Cnot8, Rnft1, Hnrnph3, Atp10b, Rabep1, Pcbd1, Arl1, Ccdc6, Ccar1, Hic1, Rspo3, Gnrh1, Cep68, Fgf18, Lyzl1,
Nrbf2, Ankfy1, Kcns3, Derl1, Lin7a, Pcdh8, Mcm9, Ndufs4, Atoh7, Plk5, Pitpnm3, Actbl2, Dip2a, Zfyve26, Tbk1, Mmp19, Amh, Vcan, Gtf2a1, Gdf11, Havcr2, Gas7, F2rl2, Kif5a, Obscn,
Nt5m, Nol11, Ikbip, Lgr5, Slc6a4, Engase, Pwwp2a, Lyrm7, Nipal4, Cdk12, Ctdsp2, Rab36, Cbx4, Map4k5, Scfd1, Rai1, Slc25a19, Bbs10, Zfp36l1, Rps24, Slc41a2, Prdm1, Gpr135, Cnn2, Edil3,
Mknk2, Efcab5, Mgat4c, Kcnj16, Txlnb, Fbxo47, Chst3, Cdyl, Frmd6, Efcab10, Esrrb, Pdzd2, Rwdd1, Mtx3, Fos, Jmjd1c, Rab3c, Slc35f1, Sobp, Smad5, Lsm11, Pde12, Gnptab, Exoc2, Dicer1,
Tnrc6c, Srgap1, Bmp6, Arhgap18, Tlx3, Ap3b1, Csrp2, Ipcef1, Gmds, Grb10, Ppm1a, Erap1, Rnf146, Themis, Arf6, Rasl10b, Rtn4rl1, Wwc1, Syde1, Slc26a3, Mrc2, Rhot1, Stxbp4, Pou4f1, Cmpk2,
Slit3, Dleu7, Upp1, Usp15, Adcy8, Pwp2, Dna2, Nubpl, Nap1l1, Fstl4, Snx11, Skap1, S100b, Pde7b, Bach1, Myh13, Metrnl, Susd2, Lrfn5, Cdadc1, Ppp3r1, Nedd9, Gopc, Galnt10, Ksr1,
Eml1, Gje1, Med13, Ssbp2, Eef1e1, Rufy1, Npffr1, Grb7, Cetn3, Slc25a16, Efna2, Akap12, Hk1, Psme4, Stard3nl, Ptchd3, Ykt6, Sec63, Znrf3, Npr3, S1pr3, Tmem97, Ly86, Adck1, Samd3,
Drg1, Mbnl2, Lingo3, Ptprg, Ptcd2, Ascl4, Ppp1r14c, Unc5b, Tbx2, Nsun3, Gpr68, Vgll2, Jmy, Efemp1, Sf3b5, Hspa4, Cited2, Nus1, Ube2g2, Hs6st3, Slc39a11, Tns3, Chdh, Itgb3, Osbp2,
Ppp1r12a, Perp, Foxd1, Clec16a, Gstt4, Txndc16, Krtap10-10, Col6a1, Pank3, Slc1a6, Avpr1a, Wasf1, Ascc1, Wsb1, Ywhaz, Uggt2, Siah3, Cacng1, Ddt, Sgk1, Cdk17, Kcnj2, Ccdc28a, Esr2, Cep290,
Sox11, Fhit, Sycp3, Sdc1, Gstt2, Mtrf1l, Snx13, Rap1b, Adamtsl5, Smpdl3a, Serinc1, Myf5, Kpnb1, Upb1, Hbs1l, Iyd, Ptger4, Nf2, Tpd52l1, Ncoa7, Ddc, Phf2, Il17rd, Mylk4, Mtmr3,
Oxgr1, Nr2f1, Poc1b, Hif1a, Nxn, Taar2, Llph, Srebf1, Daam1, Phlda1, Gabrb2, Timm22, Rhbdl3, Cirbp, Ndel1, Ap2b1, Cog3, Nos2, Sfi1, Kif26a, Insm2, Casp14, Wdr18, Nkx2-1, Cacng4,
Rnf182, Aatf, Spock1, Arb2a, Hsd17b3, Slc38a9, Ikzf1, Atl1, Map2k6, Mon2, Sec61g, Adam7, Agtpbp1, Tom1l2, Lrrc10, Lama4, Ptprr, Gch1, Klf12, Arsb, Asxl2, Pwp1, Dtnb, Sox9, Ahi1,
Smc6, Bend3, Rtp1, Rgs9, Stk11, Adarb2, Prlr, Gabra6, Aspg, Eea1, Tmem100, Cdkal1, Edn1, Nfyb, Fam110c, Alg10, Sp8, Arhgap22, Uqcrfs1, Gadd45g, Ddhd1, Pcbp3, Cimap1d, Enpp2, Htr2a,
Map2k2, Dcbld1, Rnf185, Brip1, Mnat1, Tmem74, Gpx4, Vsnl1, Cdc40, Ggt1, Adcy2, Cd180, Myct1, Polr3b, Gphn, Cpeb4, Chpt1, Abr, Adora2b, Mrps6, Edar, Hapln1, Il20ra, Gng7, Neurod2,
Hlf, Angpt1, Tmcc3, Adra1b, Stac3, Rab3ip, Rgs17, Galnt4, B4galnt1, Prep, Abca7, Epyc, Mapk8, Rcvrn, Ddit4, Slc16a7, Nid1, Nog, Rab21, Mycn, Kcnk13, Auh, Tob1, Fam184a, Chac2,
Cd83, Smtn, Slc38a12, Hmga2, Smg6, Cntn1, Ubtd2, Stx8, Abhd15, Baz2a, Cox7c, Epdr1, Ckmt2, Chmp6, Pgs1, Palm, Atp2b1, Sgpl1, Tmem26, Metap2, Atad2b, Foxo3, Tmem17, Rock2, Qrsl1,
Sirt1, Sec14l1, Kif13a, Tmprss9, Ccdc85a, Slc8a3, Adra1a, Rtn4, Myo10, Irf4, Rassf9, Slc39a5, Cstb, Nol10, Atxn1, Runx1, Vps54, Akap7, Dcn, Pou6f2, Shisa2, Prps1l1, E2f3, Chchd10, Mmp11,
Pabpc1, Arg1, Srgn, Tet1, Arid1b, Stxbp5, Moxd1, Ptbp1, Oit3, Marcks, Zdhhc17, Ank3, Pygl, Mylip, Kcnh5, Cnot6, Ttc1, Tbc1d16, Ttc7b, Lss, Id2, Stmn4, Sash1, Irf1, Socs3,
Poc5, Trpc7, Trpm2, P4ha2, Inhbc, Sh3rf3, Klhl29, Rnf41, Slc16a10, Otx1, Zwint, Taar5, Cdh6, Syn3, Ube2n, Dio3, Echdc1, Fbxw11, Pcnt, Numb, Fbxo48, Gcc2, Rsph4a, Spaca3, Rtkn2, Tcf21,
Aftph, Pah, Helb, Dock4, Stab2, Gsdmc, Nr2c1, Zmiz2, Prima1, Gng4, Csf2, Dtnbp1, Fut8, Pcmt1, Ado, B3gnt2, Stac2, Slc2a12, Cobl, Cdk1, Armc2, Cd164, Plekhg3, Galc, Rnf112,
Nufip1, Zbtb24, Plekhg1, Nnt, Slc19a1, Kcnmb4, Slc39a3, Rap1gap2, Hs3st3b1, Os9, Egr2, Pik3cg, Sesn1, Cand1, Rev3l, Ntn1, Hacl2, Olig3, Mmd, Arhgap23, Mboat1, Myt1l, Krtap10-4, Wnt5a, Spic,
Gabra1, Pla2g12b, Neurod4, App, B3galnt2, Slc36a1, Tmtc3, Diras2, Asb13, Vdac1, Pdxk, Kera, Ankrd46, Arid3a, Igfbp1, Ppa1, Tpo, Supv3l1, Rnf144b, Myh3, Pipox, Frs2, Ccdc88a, Nhsl1, Mboat2,
Foxg1, Tab2, Mypn, Clint1, Cacng5, Nacad, Map3k5, Ifrd1, Rel, Stk10, Acyp2, Hcn1, Trappc10, Lemd3, Angel1, Fam13c, Pik3r1, Cdh23, Tbca, Adamts16, Ercc4, Trim11, Hbp1, Ccdc50, Arid4b,
Tdg, Grm1, Nup88, Fbxo5, Tph2, Hus1, Lims1, Hnrnpk, Matk, Shprh, Grin2a, Col14a1, Ddx50, Efcab3, Tfam, Aig1, Sh3yl1, Lrtm1, Mfap3, Arhgef3, Timd4, Ano4, Pfkp, Ddx21, Allc,
Cltc, Fgf22, Thop1, Atp2a3, Ghitm, Plagl1, Ccdc138, Popdc1, Cpsf6, Ppp2r5e, Best3, F13a1, Anxa11, Hace1, Tbpl1, Dlk1, Clec14a, Dazap1, Myo1g, Pcdh17, Sntg2, Slitrk1, Vip, Kcnj12, Wscd1,
Mbd6, Icam2, Eml6, Fam162b, Mrps23, Cdc42ep4, Sbno2, Tmem92, Flnb, Nln, Anapc16, Hus1b, Ublcp1, Adcy5, Dapk1, Tmem18, Map3k9, Hdac2, Nfic, Slc28a3, Kcnip1, Cdc42se2, Prtn3, Elac2, Ntn4,
Fgf12, Shc2, Trhde, Rab32, Nrn1, Rnf145, Cdkn3, Tcf7, Sparc, Katna1, Pttg1ip, Prf1, Zswim6, Aldh1l2, Adamts2, Trdn, Cnot2, Vps26a, Sel1l, Rin3, Wdr37, Eid3, Itgb8, Rcor1, Slc38a6,
Snx3, Stxbp6, Zbtb7a, Prkch, Nr2e1, Ostm1, Zbtb2, Ttc32, Dnmt3a, Trib1, Fndc3a, Ston2, Egln3, Nrxn3, Reps1, Hmmr, R3hdm2, Lum, Pitx1, Pax9, Vipr2, Actr2, Enpp1, Ndufs7, Pxdn,
Cdca7l, Txnrd1, Actr6, Hsf2, Pitpnc1, Slc12a8, Ndufa12, Traf3ip2, Ppil6, Sec23a, Acot12, Polr2e, Epm2a, Ankrd28, Col10a1, Acaca, Gadd45b, Wif1, Tex14, Adat2, Mical1, Omg, Pip4k2c, Fuca2, Ywhaq,
Cap2, Tysnd1, Akap6, Aff4, Ebf1, Saxo6, Bcas3, Tbc1d22a, Ipmk, Hs1bp3, Usp32, Cox10, Dio2, Itsn2, Ptprq, Prss38, P4ha1, Fignl1, Rhoj, Gosr1, Coch, Smarcb1, Sv2c, Lhfpl2, Tc2n,
Lrrc20, Vps8, Vpreb3, Wipi1, C1d, Cyb5d2, Lif, Lifr, Col23a1, Jdp2, Slc25a21, Tnfaip3, Cyb561, Pom121l12, Snrpd3, Pip5k1c, Gtf3c6, Nr1h4, Atp8a2, Tspan15, Ncor1, Cwc27, Il9r, Dusp14, Rnf130, Txndc5,
Hcn2, Cdhr3, Pelo, Tanc2, Slc30a5, Msx2, Dnajb9, Dnajc12, Larp1, Tekt3, Plekhm1, Syne2, Dhrs7c, Secisbp2, Mctp1, Cenpo, Myocd, Ddo, Irx1

Study: PMID:21867929
